positive regulation of male gonad development
Homo sapiens, Harmonizome dataset GO Biological Process Annotations 2015

Any process that activates or increases the frequency, rate or extent of male gonad development. (Gene Ontology, GO_2000020)

Link: http://amigo.geneontology.org/amigo/term/GO:2000020
Set type: biological process

Genes (8):
- CITED2 (Cbp/p300 interacting transactivator with ED-rich tail 2)
- WT1 (WT1 transcription factor)
- SOX9 (SRY-box transcription factor 9)
- ZFPM2 (zinc finger protein, FOG family member 2)
- DMRT1 (doublesex and mab-3 related transcription factor 1)
- SRY (sex determining region Y)
- NR5A1 (nuclear receptor subfamily 5 group A member 1)
- SEMA3A (semaphorin 3A)
